increased rate of movement
Drosophila melanogaster, FlyBase phenotype annotations (phenotypic class, or the anatomical structure affected)

A phenotype consisting of an increase in any kind of rate (e.g. speed, frequency) of `multicellular organismal movement` (GO:0050879) compared to wild-type.

Identifier: FBcv:0000392
Synonyms: hyperactive
Parent terms: is a phenotype
Aspect: phenotypic class

Genes whose perturbation gives this phenotype (46):
- aay (astray): aay<S042314> (conditional) PMID:19951294
- Agpat2 (1-Acylglycerol-3-phosphate O-acyltransferase 2): Agpat2<EP1138> (conditional) PMID:19951294
- Akap200 (A kinase anchor protein 200): Akap200<NP6271> (conditional) PMID:19951294
- Alk (Anaplastic lymphoma kinase): Alk<ΔRA> (adult stage) PMID:38904987
- Aprt (Adenine phosphoribosyltransferase): Aprt<5> (adult stage) PMID:38700995
- Atat (alpha-tubulin acetylase): Atat<KG05974> (conditional) PMID:19951294; Atat<NP6536> (conditional) PMID:19951294
- Blos1 (Biogenesis of lysosome-related organelles complex 1, subunit 1): Blos1<ex2> (adult stage) PMID:20015953
- bves (bves): bves<f01175> (conditional) PMID:19951294
- cac (cacophony): cac<H18> (adult stage) PMID:34015490
- Catsup (Catecholamines up): Catsup<12> (adult stage, dominant) PMID:21985068; Catsup<26> (adult stage, dominant) PMID:21985068
- CG17734 (uncharacterized protein): CG17734<KG06609> (conditional) PMID:19951294
- CG4577 (uncharacterized protein): Spar<ΔExon1> (adult stage) PMID:38904987
- CR10102 (pseudo): CR10102<EY14313> (conditional) PMID:19951294
- DAT (Dopamine transporter): DAT<fmn> (adult stage) PMID:24880859; DAT<fmn> (adult stage) PMID:26896440; DAT<fmn> (chemical conditional) PMID:20376353; 1 more
- dls (daedalus on 3): dls<MB12096> (adult stage, nutrition conditional) PMID:32502405
- Dop1R1 (Dopamine 1-like receptor 1): Dop1R1<f02676> (chemical conditional) PMID:20376353
- dsx (doublesex): dsx<16> (recessive) PMID:8722785
- eag (ether a go-go): eag<sc29> (recessive) PMID:1901818; eag<X6> (recessive) PMID:1901818; eag<hd14> (recessive) PMID:1901818; 1 more
- Egfr (Epidermal growth factor receptor): Egfr<E1> (dominant) PMID:8384582
- for (foraging): for<lsR92> PMID:10493773; for<s2> PMID:10493773; for<s> PMID:10493773; 2 more
- Gbs-70E (Glycogen binding subunit 70E): Gbs-70E<BG02516> (conditional) PMID:19951294; Gbs-70E<EP3518> (conditional) PMID:19951294
- Hk (Hyperkinetic): Hk<1> PMID:20429945; Hk<Y> PMID:20429945; Hk<2> PMID:20429945; 1 more
- homer (homer): homer<R102> (recessive) PMID:11784787
- hpo (hippo): hpo<KC202> (adult stage) PMID:31751555
- Ipp (Inositol polyphosphate 1-phosphatase): Ipp<1> PMID:9655509
- jhamt (juvenile hormone acid methyltransferase): jhamt<KK103237> PMID:27003411
- Jhe (Juvenile hormone esterase): Jhe<e01859> (conditional) PMID:19951294
- lola (longitudinals lacking): lola<KO.H> (adult stage) PMID:29212035
- nAChRalpha1 (nicotinic Acetylcholine Receptor alpha1): nAChRα1<KO> (adult stage) PMID:28049707
- Nf1 (Neurofibromin 1): Nf1<P1> (adult stage) PMID:26896440
- Orco (Odorant receptor co-receptor): Orco<1> (conditional) PMID:19951294
- Pus7 (Pseudouridine synthase 7): Pus7<fs> (adult stage, dominant) PMID:30526862
- qless (qless): qless<EP984> (dominant)
- qvr (quiver): qvr<1> (recessive) PMID:10934243; qvr<1> (recessive) PMID:8776866
- rg (rugose): rg<γ11> (adult stage) PMID:26100104; rg<γ9> (adult stage) PMID:26100104; rg<p2> (adult stage) PMID:26100104
- scb (scab): scb<NP7060> (conditional) PMID:19951294
- sei (seizure): sei<HP21840> (embryonic stage) PMID:38224932
- sesG (stress-sensitive G): sesG<1>
- sgll (sugarlethal): sgll<KI.hPNPO.R116Q> (adult stage, nutrition conditional) PMID:35217610; sgll<KI.hPNPO.D33V> (adult stage, nutrition conditional) PMID:35217610
- Sh (Shaker): Sh<14> PMID:15728380; Sh<7> PMID:15728380; Sh<6> PMID:1776945; 5 more
- shakA (shaking A): shakA<1>
- shakB (shaking B): shakB<25> PMID:2499511; shakB<2>; shakB<2> PMID:3104567; 2 more
- Shmt (Serine hydroxymethyl transferase): Shmt<NP6075> (conditional) PMID:19951294
- stmA (stambha A): stmA<2> PMID:11910128
- tor (torso): tor<13D> (dominant) PMID:1905816
- Trf (TBP-related factor): Trf<1> (recessive) PMID:8429912; Trf<2> (recessive) PMID:8429912
